Unconjugated hyperbilirubinemia
Homo sapiens, Human Phenotype Ontology gene annotations

An increased amount of unconjugated (indirect) bilurubin in the blood.

Identifier: HP:0008282
Parent terms: is a Hyperbilirubinemia

Genes with this phenotype in their diseases (22):
- RNU6ATAC (RNA, U6atac small nuclear): Mendez-Johnson immunoneurologic syndrome (OMIM:621585, 1/1)
- PKLR (pyruvate kinase L/R): Hemolytic anemia due to red cell pyruvate kinase deficiency (ORPHA:766, very frequent); pyruvate kinase deficiency of red cells (OMIM:266200)
- CASK (calcium/calmodulin dependent serine protein kinase): anemia, nonspherocytic hemolytic, due to G6PD deficiency (OMIM:300908)
- NKX2-5 (NK2 homeobox 5): Athyreosis (ORPHA:95713, frequent)
- NKX2-1 (NK2 homeobox 1): Athyreosis (ORPHA:95713, frequent)
- KMT2D (lysine methyltransferase 2D): choanal atresia-athelia-hypothyroidism-delayed puberty-short stature syndrome (OMIM:620186, 1/9)
- GPI (glucose-6-phosphate isomerase): Hemolytic anemia due to glucophosphate isomerase deficiency (ORPHA:712, frequent)
- SLC4A1 (solute carrier family 4 member 1 (Diego blood group)): Southeast Asian ovalocytosis (ORPHA:98868, frequent)
- FARSB (phenylalanyl-tRNA synthetase subunit beta): Rajab interstitial lung disease with brain calcifications 1 (OMIM:613658, 1/1)
- SLC30A10 (solute carrier family 30 member 10): cirrhosis - dystonia - polycythemia - hypermanganesemia syndrome (OMIM:613280)
- GATA1 (GATA binding protein 1): Congenital erythropoietic porphyria (ORPHA:79277, frequent)
- PAX8 (paired box 8): Athyreosis (ORPHA:95713, frequent)
- UGT1A1 (UDP glucuronosyltransferase family 1 member A1): Crigler-Najjar syndrome type 1 (OMIM:218800, 58/58); Crigler-Najjar syndrome type 2 (OMIM:606785, 8/8); Crigler-Najjar syndrome type 1 (ORPHA:79234, very frequent); 2 more
- G6PD (glucose-6-phosphate dehydrogenase): anemia, nonspherocytic hemolytic, due to G6PD deficiency (OMIM:300908)
- FOXE1 (forkhead box E1): Athyreosis (ORPHA:95713, frequent)
- PIGA (phosphatidylinositol glycan anchor biosynthesis class A): Paroxysmal nocturnal hemoglobinuria (ORPHA:447, frequent)
- RHAG (Rh associated glycoprotein): Rh deficiency syndrome (OMIM:268150)
- HBB (hemoglobin subunit beta): Sickle cell anemia (ORPHA:232, occasional)
- UROS (uroporphyrinogen III synthase): Congenital erythropoietic porphyria (ORPHA:79277, frequent)
- TSHR (thyroid stimulating hormone receptor): Athyreosis (ORPHA:95713, frequent)
- SLC26A4 (solute carrier family 26 member 4): Athyreosis (ORPHA:95713, frequent)
- KLF1 (KLF transcription factor 1): anemia, congenital dyserythropoietic, type IVa (OMIM:613673, 2/2)

Genes in whose patients this phenotype was looked for and not seen (1):
- SLC10A1 (solute carrier family 10 member 1): hypercholanemia, familial, 2 (OMIM:619256, 0/2)
